Gene set: 46,Xy Partial Gonadal Dysgenesis
Species: Homo sapiens
Database: Harmonizome dataset DisGeNET Gene-Disease Associations
Link: https://www.disgenet.org/browser/0/1/0/C4510744
Set type: disease
Association: gene-disease associations curated from genetic association studies
Measurement: genetic association by data aggregation from genome-wide association and other genetic association studies

Genes (11):
- DMRT3 (doublesex and mab-3 related transcription factor 3)
- GATA4 (GATA binding protein 4)
- MAP3K1 (mitogen-activated protein kinase kinase kinase 1)
- NR0B1 (nuclear receptor subfamily 0 group B member 1)
- NR5A1 (nuclear receptor subfamily 5 group A member 1)
- SOX9 (SRY-box transcription factor 9)
- SRY (sex determining region Y)
- VAMP7 (vesicle associated membrane protein 7)
- WT1 (WT1 transcription factor)
- WWOX (WW domain containing oxidoreductase)
- ZFPM2 (zinc finger protein, FOG family member 2)
